Organism: Gallus gallus
Source: Gene Ontology annotations
Aspect: cellular component
Evidence codes: IBA biological aspect of ancestor; IEA electronic annotation

Genes annotated directly (3):
- CCZ1 (CCZ1 vacuolar protein trafficking and biogenesis associated homolog (S. cerevisiae)): part of, IEA; IBA
- RMC1: part of, IEA; IBA
- MON1A (MON1 homolog A, secretory trafficking associated): part of, IBA; IEA

GO term: Mon1-Ccz1 complex
A protein complex that functions as a guanine nucleotide exchange factor (GEF) and converts Rab-GDP to Rab-GTP. In S. cerevisiae, this complex consists of at least Mon1 and Ccz1, and serves as a GEF for the Rab Ypt7p.
Identifier: GO:0035658
Parent terms: is a guanyl-nucleotide exchange factor complex; part of late endosome
